# alcohol aversion

Organism: Rattus norvegicus
Source: Rat Genome Database, Mammalian Phenotype annotations

purposeful avoidance of alcohol due to dislike

Genes whose perturbation gives this phenotype (1):
- Aldh2 (aldehyde dehydrogenase 2 family member): PMID:11535626

Identifier: MP:0002570
Synonyms: ethanol aversion
Parent terms: is a abnormal liquid preference; is a abnormal alcohol consumption; is a aversion to addictive substance
